Organism: Canis lupus familiaris
Source: Gene Ontology annotations
Aspect: molecular function
Evidence codes: IEA electronic annotation

Genes annotated directly (1):
- EBP (EBP cholestenol delta-isomerase): enables, IEA

GO term: C-8 sterol isomerase activity
Catalysis of the reaction: fecosterol = episterol.
Identifier: GO:0000247
Synonyms: delta-8-delta-7 sterol isomerase activity
Parent terms: is a intramolecular oxidoreductase activity, transposing C=C bonds
